Organism: Homo sapiens
Source: Harmonizome dataset WikiPathways Pathways 2024
Set type: pathway
Association: protein-pathway associations from curated pathways
Measurement: association by literature curation

Genes (10):
C5 C3 FNTA LMNB2 CFB ICMT LMNB1 LMNA RCE1 CFD

Gene list: Acquired partial lipodystrophy Barraquer Simons syndrome
Link: https://www.wikipathways.org/pathways/WP5104.html
